# pyrimidine ribonucleosides degradation

Organism: Homo sapiens
Source: HumanCyc, ConsensusPathDB

Genes (6):
DPYD, UPP2, UPP1, DPYS, UPB1, CDA
